# CDX2 (caudal type homeobox 2) (part 6 of 6)

Organism: Homo sapiens
Source: GTRD 20.06
Method: at least one ChIP-seq meta-cluster of the factor in the promoter, -1000 to +100 bp from the transcription start site

Bound genes, continued:
SET, SETD1A, SETD2, SETD3, SETD4, SETD5, SETD6, SETD9, SETDB1, SETDB2, SETMAR, SETX, SF1, SF3A1, SF3A3, SF3B1, SF3B2, SF3B4, SF3B5, SF3B6, SFI1, SFMBT1, SFN, SFPQ, SFR1,
SFRP4, SFRP5, SFSWAP, SFT2D1, SFT2D2, SFT2D3, SFTA2, SFTPB, SFXN4, SFXN5, SGCE, SGF29, SGIP1, SGK1, SGK2, SGK3, SGMS1, SGMS2, SGO1, SGO2, SGPL1, SGPP1, SGSM2, SGSM3, SGTA,
SGTB, SH2B1, SH2B2, SH2B3, SH2D3C, SH2D4A, SH2D5, SH2D6, SH3BGR, SH3BGRL2, SH3BGRL3, SH3BP1, SH3BP4, SH3BP5, SH3BP5L, SH3D19, SH3GL1, SH3GLB1, SH3KBP1, SH3PXD2A, SH3PXD2A-AS1, SH3RF1, SH3RF2, SH3TC1, SH3TC2,
SH3TC2-DT, SH3YL1, SHANK2, SHARPIN, SHB, SHC1, SHC2, SHC4, SHCBP1, SHD, SHFL, SHH, SHISA5, SHISAL2A, SHLD1, SHLD2, SHLD3, SHMT1, SHMT2, SHOC2, SHPRH, SHROOM3, SHROOM4, SHTN1, SI,
SIAH1, SIAH2, SIDT1, SIDT2, SIGIRR, SIGMAR1, SIK2, SIK3, SIKE1, SIL1, SIM1, SIM2, SIMC1, SIN3A, SIN3B, SINHCAF, SIPA1L1, SIPA1L1-AS1, SIPA1L3, SIRAL1, SIRAL2, SIRLNT, SIRT1, SIRT2, SIRT3,
SIRT4, SIRT6, SIRT7, SIVA1, SIX1, SIX5, SKA2, SKA3, SKAP1, SKAP2, SKI, SKIC2, SKIC3, SKIC8, SKIDA1, SKIL, SKP1, SKP1P4, SKP2, SLAIN2, SLC10A2, SLC10A7, SLC11A2, SLC12A2, SLC12A2-DT,
SLC12A4, SLC12A6, SLC12A8, SLC12A9, SLC13A2, SLC14A2, SLC15A1, SLC15A4, SLC16A1, SLC16A13, SLC16A14, SLC16A5, SLC16A7, SLC17A1, SLC17A3, SLC17A4, SLC17A5, SLC17A8, SLC18A1, SLC18A2-AS1, SLC18B1, SLC19A1, SLC19A2, SLC19A3, SLC1A1,
SLC1A3, SLC20A1, SLC20A2, SLC22A11, SLC22A15, SLC22A20P, SLC22A23, SLC22A4, SLC22A5, SLC23A3, SLC24A1, SLC25A1, SLC25A11, SLC25A12, SLC25A13, SLC25A14, SLC25A15, SLC25A16, SLC25A19, SLC25A20, SLC25A21, SLC25A22, SLC25A23, SLC25A24, SLC25A25,
SLC25A26, SLC25A28, SLC25A29, SLC25A3, SLC25A32, SLC25A33, SLC25A34, SLC25A35, SLC25A36, SLC25A37, SLC25A39, SLC25A39P2, SLC25A4, SLC25A40, SLC25A42, SLC25A44, SLC25A45, SLC25A46, SLC25A48, SLC25A51, SLC25A6, SLC26A1, SLC26A2, SLC26A3, SLC26A6,
SLC26A7, SLC27A2, SLC27A5, SLC28A1, SLC28A2-AS1, SLC29A2, SLC2A1, SLC2A1-DT, SLC2A11, SLC2A13, SLC2A13P1, SLC2A4, SLC2A4RG, SLC2A5, SLC2A7, SLC2A8, SLC2A9, SLC2A9-AS1, SLC30A1, SLC30A10, SLC30A4, SLC30A5, SLC30A6, SLC30A6-DT, SLC30A7,
SLC30A9, SLC31A1, SLC31A2, SLC33A1, SLC33A2, SLC35A1, SLC35A3, SLC35A4, SLC35A5, SLC35B1, SLC35B2, SLC35B3, SLC35B4, SLC35C1, SLC35D1, SLC35D2, SLC35E1, SLC35E3, SLC35E4, SLC35F2, SLC35F5, SLC35H1, SLC36A4, SLC37A1, SLC37A2,
SLC37A3, SLC37A4, SLC38A1, SLC38A10, SLC38A11, SLC38A2, SLC38A4, SLC38A4-AS1, SLC38A6, SLC38A7, SLC38A8, SLC38A9, SLC39A1, SLC39A10, SLC39A13, SLC39A14, SLC39A2, SLC39A6, SLC39A7, SLC39A8, SLC39A9, SLC3A1, SLC3A2, SLC40A1, SLC41A2,
SLC41A3, SLC41A3-AS1, SLC43A1, SLC44A1, SLC44A2, SLC44A3, SLC44A3-AS1, SLC44A4, SLC44A5, SLC45A3, SLC45A4, SLC46A1, SLC46A3, SLC47A1, SLC47A2, SLC49A4, SLC4A1AP, SLC4A2, SLC4A3, SLC4A4, SLC4A5, SLC4A9, SLC50A1, SLC51B, SLC52A1,
SLC52A2, SLC52A3, SLC5A1, SLC5A12, SLC5A2, SLC5A6, SLC5A9, SLC60A2, SLC60A2-DT, SLC66A1, SLC66A2, SLC66A2P1, SLC66A3, SLC67A1, SLC68A1, SLC6A14, SLC6A17-AS1, SLC6A20, SLC6A4, SLC6A6, SLC71A1, SLC75A1, SLC7A11, SLC7A3, SLC7A5,
SLC7A5P1, SLC7A6, SLC7A6OS, SLC7A7, SLC7A8, SLC7A9, SLC8A1, SLC8B1, SLC9A1, SLC9A3, SLC9A3-OT1, SLC9A4, SLC9A7, SLC9A8, SLC9B1, SLC9B2, SLC9C2, SLCO2B1, SLCO3A1, SLCO4A1, SLCO4A1-AS1, SLCO5A1, SLCO6A1, SLEAR, SLF1,
SLF2, SLIRP-OT1, SLIT2, SLIT3, SLITRK3, SLK, SLMAP, SLN, SLTM, SLU7, SLX4, SLX4IP, SLX9, SMAD1, SMAD2, SMAD3, SMAD3-AS1, SMAD4, SMAD5, SMAD6, SMAD7, SMAGP, SMARCA2, SMARCA4, SMARCA5,
SMARCAD1, SMARCAD1-DT, SMARCAL1, SMARCC1, SMARCD2, SMARCD3, SMARCE1, SMC2, SMC3, SMC4, SMC5, SMC6, SMCHD1, SMCO1, SMCO3, SMCO4, SMCR8, SMDT1, SMG1P1, SMG1P3, SMG1P5, SMG5, SMG6, SMG7, SMG7-AS1,
SMG8, SMG9, SMIM1, SMIM10L1, SMIM12, SMIM13, SMIM14, SMIM14-DT, SMIM2-AS1, SMIM20, SMIM24, SMIM26, SMIM29, SMIM30, SMIM31, SMIM32, SMIM5, SMIM7, SMIM9, SMKR1, SMNDC1, SMO, SMOC2, SMPD1, SMPD3,
SMPD4, SMPD4BP, SMR3A, SMR3B, SMTN, SMTNL1, SMU1, SMUG1, SMURF2, SMYD4, SMYD5, SNAI3-AS1, SNAP23, SNAP47, SNAPC2, SNAPC3, SNAPC5, SNAPIN, SNCAIP-AS3, SNED1, SNF8, SNHG1, SNHG10, SNHG11, SNHG12,
SNHG15, SNHG16, SNHG17, SNHG19, SNHG20, SNHG21, SNHG25, SNHG27, SNHG28, SNHG29, SNHG3, SNHG32, SNHG33, SNHG4, SNHG5, SNHG7, SNHG8, SNORA11C, SNORA13, SNORA14B, SNORA16A, SNORA18, SNORA19, SNORA21, SNORA24,
SNORA25, SNORA26, SNORA32, SNORA3A, SNORA50B, SNORA50C, SNORA57, SNORA61, SNORA63, SNORA70F, SNORA71D, SNORA71E, SNORA74B, SNORA74D, SNORA78, SNORA79, SNORA7A, SNORA84, SNORC, SNORD104, SNORD113-2, SNORD114-17, SNORD114-3, SNORD118, SNORD12,
SNORD12B, SNORD12C, SNORD13, SNORD13P3, SNORD14, SNORD15A, SNORD18C, SNORD2, SNORD25, SNORD26, SNORD27, SNORD29, SNORD42B, SNORD43, SNORD45C, SNORD46, SNORD48, SNORD49A, SNORD5, SNORD54, SNORD55, SNORD58B, SNORD59A, SNORD6, SNORD60,
SNORD84, SNORD95, SNORD99, SNRNP200, SNRNP25, SNRNP27, SNRNP40, SNRNP48, SNRNP70, SNRPA, SNRPA1, SNRPA1-DT, SNRPB, SNRPC, SNRPD1, SNRPD2, SNRPD3, SNRPE, SNRPF, SNRPF-DT, SNRPFP3, SNRPG, SNRPGP20, SNTB2, SNTG1,
SNU13, SNUPN, SNW1, SNX1, SNX10, SNX11, SNX12, SNX13, SNX14, SNX16, SNX17, SNX18, SNX19, SNX2, SNX24, SNX27, SNX3, SNX30, SNX30-DT, SNX31, SNX4, SNX5, SNX6, SNX7, SNX8,
SNX9, SOBP, SOCS2, SOCS4, SOCS7, SOD1, SOD2, SON, SORBS2, SORBS3, SORCS2, SORD2P, SORL1, SORT1, SOS1, SOS2, SOWAHB, SOWAHC, SOWAHD, SOX12, SOX2-OT, SOX6, SOX9, SOX9-AS1, SP1,
SP100, SP110, SP2, SP3, SP5, SP6, SPACA1, SPACA9, SPAG1, SPAG16, SPAG17, SPAG4, SPAG5, SPAG8, SPAG9, SPART, SPAST, SPATA1, SPATA13, SPATA16, SPATA17, SPATA17-AS1, SPATA2, SPATA20, SPATA22,
SPATA24, SPATA2L, SPATA31G1, SPATA33, SPATA4, SPATA41, SPATA7, SPATA9, SPATS2, SPATS2L, SPC25, SPCS1, SPCS2, SPCS3, SPCS3-AS1, SPDL1, SPDYA, SPECC1L, SPECC1L-ADORA2A, SPECC1P2, SPEF2, SPG11, SPG21, SPHAR, SPHK1,
SPHK2, SPIDR, SPIN1, SPIN3, SPINK1, SPINK4, SPINK5, SPINT1, SPINT1-AS1, SPINT2, SPINT4, SPIRE1, SPIRE2, SPNS1, SPNS3, SPOCK2, SPON2, SPOP, SPOPL, SPPL2A, SPPL2B, SPPL3, SPRED1, SPRED2, SPRING1,
SPRTN, SPRY1, SPRY2, SPRY3, SPRY4, SPRYD3, SPRYD4, SPRYD7, SPSB1, SPSB3, SPTAN1, SPTBN1, SPTBN2, SPTBN4, SPTLC1, SPTLC2, SPTSSB, SPTY2D1, SQLE, SQLE-DT, SQOR, SQSTM1, SRA1, SRBD1, SRC,
SRCAP, SRCIN1, SRD5A3, SRD5A3-AS1, SREBF1, SREBF2, SREK1, SREK1IP1, SREK1IP1P2, SRF, SRFBP1, SRGAP1, SRGAP2, SRGAP2C, SRGAP3, SRI, SRP14, SRP54, SRP68, SRP72, SRP72P2, SRP9, SRPK2, SRPK3, SRPRA,
SRPRB, SRPX2, SRRD, SRRM1, SRRM2, SRRM3, SRRM4, SRRM5, SRRT, SRSF1, SRSF10, SRSF11, SRSF12, SRSF2, SRSF2P1, SRSF3, SRSF4, SRSF5, SRSF6, SRSF7, SRSF8, SRSF9, SS18L1, SS18L2, SSB,
SSBP1, SSBP2, SSBP3, SSBP3P5, SSC4D, SSH2, SSH3, SSNA1, SSPN-AS1, SSPOP, SSR1, SSR2, SSR3, SSR4P1, SSTR5, SSTR5-AS1, SSU72, SSU72-AS1, SSUH2, ST13, ST14, ST18, ST18-AS3, ST20, ST20-MTHFS,
ST3GAL1, ST3GAL2, ST3GAL3-AS1, ST3GAL4, ST3GAL5, ST3GAL6, ST6GAL1, ST6GALNAC1, ST6GALNAC2, ST6GALNAC4, ST6GALNAC6, ST7-AS1, ST7-OT4, ST7L, ST8SIA1, ST8SIA3, ST8SIA6-AS1, STAG1, STAG1-DT, STAG3L4, STAG3L5P, STAM, STAM-DT, STAM2, STAMBP,
STAMBPL1, STAP2, STARD10, STARD13, STARD3, STARD3NL, STARD4, STARD5, STARD7, STARD9, STAT1, STAT2, STAT3, STAT4, STAT4-AS1, STAT5B, STAT6, STATH, STAU1, STAU2-AS1, STC2, STEAP1, STEAP2, STEAP2-AS1, STEEP1,
STIL, STIM1, STIM2, STIM2-AS1, STING1, STIP1, STK10, STK11IP, STK16, STK17A, STK17B, STK24, STK25, STK26, STK3, STK31, STK32A, STK32C, STK33, STK35, STK36, STK38L, STK4, STK4-DT, STK40,
STKLD1, STMN3, STMND1, STMP1, STN1, STOML1, STOML2, STON1-GTF2A1L, STON2, STOX2, STPG1, STPG2, STRADA, STRADB, STRAP, STRIP1, STRN, STRN3, STT3A, STT3A-AS1, STT3B, STUB1, STUB1-DT, STX10, STX16,
STX16-NPEPL1, STX17, STX18, STX18-AS1, STX19, STX1A, STX3, STX4, STX6, STX7, STX8, STXBP1, STXBP2, STXBP3, STXBP4, STXBP5, STXBP5-AS1, STXBP5L, STXBP6, STYK1, STYX, STYXL1, SUB1, SUCLA2, SUCLA2-AS1,
SUCLG1, SUCLG2-DT, SUCO, SUDS3, SUGCT, SUGP1, SUGT1, SUGT1-DT, SUGT1P1, SUGT1P3, SULF1, SULF2, SULT1A1, SULT1B1, SULT1C2, SULT1D1P, SULT2A1, SULT2B1, SULT6B1, SUMF2, SUMO2, SUMO3, SUN1, SUN3, SUOX,
SUPT16H, SUPT20H, SUPT3H, SUPT4H1, SUPT5H, SUPT6H, SUPT7L, SUPV3L1, SURF4, SURF6, SUSD1, SUSD4, SUV39H2, SVIL, SVIL-AS1, SVIP, SWAP70, SWSAP1, SWT1, SYAP1, SYBU, SYCE2, SYCP1, SYCP2, SYDE2,
SYF2, SYK, SYMPK, SYN3, SYNCRIP, SYNE1, SYNE2, SYNE4, SYNGAP1, SYNGR1, SYNGR2, SYNGR4, SYNJ1, SYNJ2BP, SYNJ2BP-COX16, SYNPO, SYNPO2, SYNPR, SYNRG, SYP, SYS1, SYS1-DBNDD2, SYT1, SYT12, SYT7,
SYT8, SYTL1, SYTL2, SYTL5, SYVN1, SZRD1, TAB1, TAB2, TAB3, TACC2, TACC3, TACO1, TACR1-AS1, TACR3-AS1, TADA1, TADA2A, TADA2B, TADA3, TAF1, TAF10, TAF11, TAF12, TAF13, TAF15, TAF1A,
TAF1A-AS1, TAF1B, TAF1D, TAF2, TAF3, TAF4, TAF4B, TAF5, TAF5L, TAF6, TAF6L, TAF7, TAF8, TAFA1, TAFA2, TAFAZZIN, TAGAP-AS1, TAGLN2, TAMM41, TANC1, TANC2, TANGO2, TANK, TAOK1, TAOK3,
TAPBP, TAPBPL, TAPT1, TAPT1-AS1, TARBP1, TARBP2, TARDBP, TARDBPP2, TARID, TARS1, TARS2, TAS1R1, TAS2R1, TAS2R10, TAS2R2, TAS2R20, TAS2R7, TASOR, TASOR2, TASP1, TATDN1, TATDN2, TATDN3, TAX1BP1, TAX1BP1-AS1,
TBC1D1, TBC1D10A, TBC1D10B, TBC1D10C, TBC1D13, TBC1D14, TBC1D15, TBC1D16, TBC1D17, TBC1D19, TBC1D2, TBC1D22A, TBC1D22B, TBC1D23, TBC1D2B, TBC1D30, TBC1D31, TBC1D32, TBC1D4, TBC1D5, TBC1D8, TBC1D8B, TBC1D9, TBC1D9B, TBCA,
TBCB, TBCC, TBCCD1, TBCD, TBCEL, TBCK, TBK1, TBL1X, TBL1XR1, TBL3, TBP, TBPL1, TBR1, TBX3, TBX4, TBX6, TBXAS1, TBXT, TCAF1, TCAIM, TCEA1, TCEA2, TCEAL8P1, TCEANC2, TCERG1,
TCF12, TCF19, TCF24, TCF25, TCF3, TCF4, TCF7, TCF7L1, TCF7L2, TCFL5, TCHH, TCHP, TCIM, TCIRG1, TCN1, TCOF1, TCP1, TCP11L1, TCP11L2, TCTA, TCTN1, TCTN2, TCTN3, TDG, TDP1,
TDP2, TDRD3, TDRD5, TDRD7, TDRKH, TDRKH-AS1, TEAD1, TEAD4, TEC, TECPR1, TECR, TECRL, TECTB, TEDC1, TEF, TEFM, TEKT1, TENM3, TENT2, TENT4A, TENT4B, TENT5A, TENT5B, TENT5C, TENT5C-DT,
TEPSIN, TERF2, TES, TESC, TESK1, TESK2, TESMIN, TET1, TET2, TEX10, TEX12, TEX22, TEX26-AS2, TEX261, TEX264, TEX38, TEX41, TEX9, TFAM, TFAP2A, TFAP2C, TFAP4, TFB1M, TFB2M, TFCP2,
TFDP2, TFEB, TFEC, TFF1, TFF3, TFG, TFIP11, TFIP11-DT, TFPT, TFR2, TFRC, TG, TGDS, TGFB2, TGFB2-OT1, TGFBI, TGFBR1, TGFBR2, TGFBR3, TGFBRAP1, TGIF1, TGIF2, TGILR, TGOLN2, TGS1,
THADA, THAP1, THAP10, THAP12, THAP2, THAP4, THAP5, THAP6, THAP7, THAP8, THAP9, THAP9-AS1, THBS1, THBS4, THEM4, THEM6, THEMIS, THG1L, THNSL1, THOC1, THOC2, THOC3, THOC5, THOC7, THOP1,
THRA, THRAP3, THRB, THSD7A, THTPA, THUMPD1, THUMPD2, THUMPD3, THYN1, TIA1, TIAL1, TICAM1, TICAM2, TIE1, TIFA, TIGAR, TIGD1, TIGD2, TIGD4, TIGD6, TIGD7, TIMD4, TIMELESS, TIMM10, TIMM10B,
TIMM13, TIMM17A, TIMM17B, TIMM21, TIMM22, TIMM23, TIMM23B, TIMM8B, TIMM9, TIMP2, TIMP3, TIMP4, TINAG, TINAGL1, TINF2, TIPARP, TIPIN, TIPRL, TJAP1, TJP1, TJP2, TJP3, TK1, TK2, TKT,
TLCD1, TLCD2, TLCD3A, TLCD3B, TLCD4, TLCD4-RWDD3, TLCD5, TLDC2, TLE3, TLE4, TLE6, TLK1, TLK2, TLL2, TLN1, TLN2, TLN2-AS2, TLNRD1, TLR1, TLR3, TLR5, TLR6, TLR7, TM2D1, TM2D2,
TM2D3, TM4SF1, TM4SF1-AS1, TM4SF19, TM4SF19-AS1, TM4SF4, TM4SF5, TM7SF2, TM7SF3, TM9SF1, TM9SF2, TM9SF3, TM9SF4, TMA16, TMA7, TMBIM1, TMBIM4, TMBIM6, TMC1, TMC4, TMC5, TMC5-AS1, TMC6, TMCC1, TMCC2,
TMCC3, TMCO1, TMCO4, TMCO5A, TMCO6, TMED10, TMED2, TMED5, TMED6, TMED7, TMED7-TICAM2, TMED9, TMEM101, TMEM105, TMEM106A, TMEM106B, TMEM106C, TMEM108, TMEM109-DT, TMEM11, TMEM11-DT, TMEM115, TMEM116, TMEM117, TMEM119,
TMEM123, TMEM123-DT, TMEM125, TMEM126A, TMEM126B, TMEM127, TMEM128, TMEM129, TMEM131, TMEM131L, TMEM132A, TMEM132B, TMEM132E, TMEM135, TMEM138, TMEM139, TMEM140, TMEM143, TMEM144, TMEM145, TMEM147, TMEM147-AS1, TMEM14A, TMEM14B, TMEM14B-DT,
TMEM14C, TMEM14EP, TMEM150A, TMEM150B, TMEM156, TMEM160, TMEM161A, TMEM161B, TMEM161B-DT, TMEM165, TMEM167B, TMEM168, TMEM169, TMEM170A, TMEM170B, TMEM176A, TMEM176B, TMEM177, TMEM179B, TMEM18, TMEM181, TMEM182, TMEM183A, TMEM183AP6, TMEM184A,
TMEM184B, TMEM184C, TMEM186, TMEM191A, TMEM192, TMEM196, TMEM198, TMEM198B, TMEM200A, TMEM201, TMEM205, TMEM207, TMEM208, TMEM209, TMEM216, TMEM219, TMEM220, TMEM220-AS1, TMEM222, TMEM225, TMEM229A, TMEM230, TMEM231, TMEM232, TMEM234,
TMEM236, TMEM237, TMEM238L, TMEM242, TMEM243, TMEM245, TMEM248, TMEM25, TMEM250, TMEM252, TMEM252-DT, TMEM253, TMEM254, TMEM255B, TMEM256, TMEM258, TMEM259, TMEM26, TMEM260, TMEM263, TMEM263-DT, TMEM267, TMEM272, TMEM30A-DT, TMEM33,
TMEM35A, TMEM35B, TMEM37, TMEM38A, TMEM38B, TMEM38BP1, TMEM39A, TMEM39B, TMEM41A, TMEM41B, TMEM42, TMEM43, TMEM44, TMEM50B, TMEM51, TMEM51-AS1, TMEM51-AS2, TMEM52, TMEM53, TMEM59, TMEM60, TMEM62, TMEM63A, TMEM63C, TMEM64,
TMEM65, TMEM67, TMEM68, TMEM69, TMEM70, TMEM71, TMEM79, TMEM80, TMEM82, TMEM86B, TMEM87A, TMEM87B, TMEM8B, TMEM9, TMEM91, TMEM92, TMEM94, TMEM97, TMEM98, TMEM9B, TMF1, TMIGD1, TMLHE, TMOD3, TMPO,
TMPO-AS1, TMPOP2, TMPPE, TMPRSS13, TMPRSS15, TMPRSS3, TMPRSS4, TMPRSS9, TMSB10, TMSB4XP4, TMT1A, TMT1B, TMTC1, TMTC2, TMTC3, TMTC4, TMUB2, TMX1, TMX2, TMX2-CTNND1, TMX3, TMX4, TNFAIP1, TNFAIP3, TNFAIP8,
TNFRSF10A, TNFRSF10A-DT, TNFRSF10B, TNFRSF10C, TNFRSF10D, TNFRSF11A, TNFRSF11B, TNFRSF14, TNFRSF19, TNFRSF1A, TNFRSF21, TNFRSF6B, TNFSF10, TNFSF12, TNFSF15, TNFSF9, TNIK, TNIP1, TNIP2, TNK1, TNK2, TNKS, TNKS2, TNKS2-DT, TNNI3,
TNNT2, TNPO1, TNPO2, TNPO3, TNRC18, TNRC6A, TNRC6B, TNRC6C, TNS1, TNS2, TNS2-AS1, TNS3, TNS4, TOB1, TOB1-AS1, TOB2, TOE1, TOGARAM1, TOGARAM2, TOLLIP, TOLLIP-DT, TOM1, TOM1L1, TOM1L2, TOMM20,
TOMM22, TOMM34, TOMM40, TOMM40L, TOMM5, TOMM6, TOMM7, TOP1, TOP1MT, TOP2B, TOP3A, TOP3B, TOP6BL, TOPORS, TOR1A, TOR1AIP1, TOR1AIP2, TOR2A, TOR3A, TOX, TOX-DT, TOX4, TP53BP1, TP53BP2, TP53I11,
TP53I13, TP53I3, TP53INP2, TP53TG1, TPCN1, TPD52, TPD52L1, TPD52L2, TPGS1, TPGS2, TPH1, TPH2, TPI1, TPI1P2, TPK1, TPM1, TPM3, TPM4, TPMT, TPMTP3, TPP1, TPP2, TPPP2, TPR, TPRA1,
TPRG1, TPRG1L, TPRG1LP1, TPRKB, TPRN, TPST1, TPT1, TPT1P5, TPX2, TRA2A, TRA2B, TRABD, TRADD, TRAF1, TRAF2, TRAF3, TRAF3IP2, TRAF3IP2-AS1, TRAF4, TRAF6, TRAF7, TRAFD1, TRAIP, TRAJ3, TRAJ7,
TRAK1, TRAK2, TRAM1, TRAM2, TRAM2-AS1, TRAP1, TRAPPC1, TRAPPC10, TRAPPC12, TRAPPC13, TRAPPC14, TRAPPC2, TRAPPC2B, TRAPPC2L, TRAPPC3, TRAPPC3L, TRAPPC4, TRAPPC5, TRAPPC6B, TRAPPC8, TRAPPC9, TRAV11, TRAV13-2, TRAV29DV5, TRAV33,
TRAV40, TRAV41, TRBV30, TRBV7-9, TRCR1, TRD-AS1, TRDD2, TRDMT1, TREX1, TRHDE, TRIAP1, TRIB1, TRIB3, TRIDDENT, TRIM11, TRIM14, TRIM15, TRIM17, TRIM2, TRIM22, TRIM23, TRIM24, TRIM26, TRIM27, TRIM29,
TRIM3, TRIM31, TRIM33, TRIM35, TRIM36, TRIM37, TRIM39, TRIM4, TRIM40, TRIM41, TRIM44, TRIM46, TRIM47, TRIM5, TRIM52, TRIM56, TRIM68, TRIM69, TRIM7, TRIM77, TRIM77BP, TRIM8, TRIOBP, TRIP10, TRIP11,
TRIP12, TRIP13, TRIP4, TRIP6, TRIT1, TRMT1, TRMT10A, TRMT10B, TRMT10C, TRMT11, TRMT112, TRMT13, TRMT1L, TRMT2A, TRMT44, TRMT5, TRMT6, TRMT61A, TRMT61B, TRMT9B, TRMU, TRNAU1AP, TRNT1, TRPA1, TRPC3,
TRPC4AP, TRPC6, TRPM1, TRPM3, TRPM6, TRPM7, TRPM8, TRPS1, TRPT1, TRPV3, TRUB1, TRUB2, TSACC, TSC1, TSC22D1, TSC22D1-AS1, TSC22D2, TSC22D4, TSEN15, TSEN2, TSEN34, TSEN54, TSFM, TSG101, TSGA10,
TSGA10IP, TSHR, TSHZ1, TSLIG3B, TSLIG3C, TSNAX, TSNAX-DISC1, TSNAX-DT, TSNAXIP1, TSPAN1, TSPAN10, TSPAN12, TSPAN13, TSPAN15, TSPAN31, TSPAN4, TSPAN7, TSPAN8, TSPYL1, TSPYL2, TSPYL5, TSR1, TSR3, TSSC4, TSSK3,
TSSK6, TSTD1, TSTD2, TSTD3, TTBK1, TTBK2, TTC1, TTC12, TTC12-DT, TTC13, TTC14, TTC14-DT, TTC16, TTC17, TTC19, TTC21A, TTC21B, TTC22, TTC23, TTC23L, TTC23L-AS1, TTC24, TTC27, TTC29, TTC3,
TTC31, TTC32, TTC33, TTC36, TTC36-AS1, TTC39A, TTC39C, TTC39CP1, TTC4, TTC41P, TTC5, TTC6, TTC7A, TTC7B, TTI1, TTI2, TTL, TTLL1, TTLL13, TTLL3, TTLL4, TTLL5, TTLL6, TTLL7-IT1, TTLL9,
TTPAL, TTYH2, TUB, TUBA1B, TUBA1C, TUBA3FP, TUBA4A, TUBA4B, TUBAL3, TUBB, TUBB2A, TUBB2B, TUBB3, TUBB4B, TUBB8P4, TUBD1, TUBE1, TUBG1, TUBGCP3, TUBGCP4, TUBGCP5, TUBGCP6, TUFM, TUFT1, TULP3,
TULP4, TUSC3, TUT1, TUT4, TUT7, TVP23B, TVP23C, TWF1, TWF2-DT, TXK, TXLNA, TXLNGY, TXN, TXN2, TXNDC11, TXNDC12, TXNDC12-AS1, TXNDC15, TXNDC16, TXNDC17, TXNDC9, TXNIP, TXNL1, TXNL4A, TXNL4B,
TXNRD1, TXNRD2, TYK2, TYMS, TYR, TYRO3, TYRP1, TYSND1, TYW2, TYW3, TYW5, TZMP1, U2AF2, U2SURP, U2SURP-AS1, U73169.1, UACA, UAP1, UBA1, UBA2, UBA5, UBA52, UBA6, UBA6-DT, UBAC1,
UBAC2, UBAC2-AS1, UBALD2, UBAP1L, UBAP2, UBAP2L, UBASH3B, UBB, UBC, UBE2A, UBE2B, UBE2C, UBE2D1, UBE2D2, UBE2D3, UBE2D4, UBE2DNL, UBE2E1, UBE2E3, UBE2G1, UBE2G2, UBE2H, UBE2K, UBE2O, UBE2Q1,
UBE2Q2, UBE2Q2P1, UBE2Q2P2, UBE2R2, UBE2R2-AS1, UBE2S, UBE2T, UBE2U, UBE2V1, UBE2V2, UBE2W, UBE2Z, UBE3A, UBE3B, UBE3C, UBE4A, UBE4B, UBFD1, UBIAD1, UBL5, UBL7, UBL7-DT, UBLCP1, UBN1, UBN2,
UBOX5, UBP1, UBQLN1, UBQLN1-AS1, UBQLN4, UBR1, UBR2, UBR3, UBR4, UBR5, UBR7, UBTD1, UBTF, UBXN1, UBXN2A, UBXN4, UBXN8, UCA1, UCHL1, UCHL1-DT, UCHL3, UCHL5, UCP2, UCP3, UEVLD,
UFC1, UFD1, UFD1-AS1, UFL1, UFSP2, UGCG, UGDH, UGDH-AS1, UGGT1, UGGT2, UGP2, UGT1A1, UGT1A10, UGT1A3, UGT1A4, UGT1A5, UGT1A6, UGT2A2, UGT2A3, UGT2B10, UGT2B11, UGT2B15, UGT2B26P, UGT2B28, UGT2B4,
UGT2B7, UHMK1, UHRF2, UICLM, UIMC1, ULBP2, ULK1, ULK2, ULK3, ULK4, UMAD1, UMOD, UMODL1, UMPS, UNC13B, UNC13C, UNC13D, UNC45A, UNC50, UNC5D, UNC93B1, UNK, UNKL, UPB1, UPF1,
UPF2, UPF3A, UPP1, UPP2, UPRT, UQCC1, UQCC4, UQCC5, UQCC6, UQCRB, UQCRB-AS1, UQCRC1, UQCRC2, UQCRFS1, UQCRFS1-DT, UQCRH, UQCRQ, URB2, URGCP, URI1, URM1, UROD, UROS, USE1, USF1,
USF3, USH1C, USH2A, USO1, USP1, USP10, USP12, USP14, USP15, USP16, USP19, USP2, USP2-AS1, USP22, USP24, USP25, USP28, USP3, USP3-AS1, USP30, USP31, USP33, USP34, USP35, USP36,
USP37, USP38, USP38-DT, USP39, USP4, USP40, USP42, USP43, USP45, USP46-DT, USP47, USP48, USP49, USP5, USP53, USP54, USP6NL, USP7, USP8, USP9X, USPL1, UST, UTP11, UTP14A, UTP15,
UTP18, UTP25, UTP3, UTP4, UTRN, UTS2, UTS2B, UVRAG, UXT, VAC14, VAMP1, VAMP3, VAMP4, VAMP7, VAMP8, VANGL1, VANGL2, VAPA, VARS2, VASP, VAT1, VAV3, VCF1, VCF2, VCL,
VCP, VCPIP1, VCPKMT, VDAC2, VDAC3, VDR, VEGFA, VEPH1, VEZF1, VEZT, VGF, VGLL3, VGLL4, VHL, VIL1, VILL, VIM, VIP, VIPAS39, VIRMA, VIRMA-DT, VKORC1, VLDLR, VLDLR-AS1, VMA12,
VMA21, VMA22, VMAC, VMP1, VN1R48P, VN1R51P, VNN1, VNN3P, VOPP1, VPS11, VPS13A, VPS13B, VPS13B-DT, VPS13C, VPS16, VPS25, VPS26A, VPS26B, VPS26BP1, VPS26C, VPS28, VPS29, VPS33A, VPS33B, VPS33B-DT,
VPS35L, VPS36, VPS37A, VPS37B, VPS37C, VPS37D, VPS39, VPS45, VPS4A, VPS4B, VPS50, VPS51, VPS52, VPS53, VPS54, VPS72, VPS8, VPS9D1, VRK1, VRK2, VRK3, VSIG10, VSNL1, VSTM5, VTA1,
VTI1A, VTI1B, VTRNA1-1, VTRNA1-2, VWA2, VWA3B, VWA5A, VWA7, VWA8, VWA8-AS1, VWC2L, VXN, WAC, WAPL, WAPL-DT, WARS1, WARS2, WARS2-AS1, WASF1, WASF2, WASHC2A, WASHC3, WASHC4, WASHC5, WASL,
WASL-DT, WBP1, WBP11, WBP2, WBP2NL, WBP4, WDCP, WDFY1, WDFY2, WDFY3-AS1, WDFY4, WDHD1, WDPCP, WDR1, WDR11, WDR11-DT, WDR12, WDR13, WDR19, WDR20, WDR24, WDR25, WDR26, WDR27, WDR31,
WDR33, WDR35, WDR35-DT, WDR36, WDR37, WDR4, WDR41, WDR43, WDR44, WDR45, WDR45B, WDR47, WDR48, WDR53, WDR54, WDR59, WDR5B-DT, WDR6, WDR62, WDR64, WDR7, WDR70, WDR70P1, WDR73, WDR74,
WDR75, WDR76, WDR77, WDR81, WDR82, WDR83, WDR83OS, WDR87, WDR89, WDR90, WDR91, WDR93, WDSUB1, WEE1, WEE2-AS1, WFDC1, WFDC3, WFDC8, WHAMM, WHR1, WHRN, WIPI1, WIPI2, WLS, WNK1,
WNK4, WNT1, WNT10A, WNT11, WNT3, WNT3A, WNT5A, WNT5B, WRAP53, WRN, WRNIP1, WSB1, WSB2, WTAP, WTIP, WWC1, WWC2, WWC2-AS1, WWC2-AS2, WWOX, WWP1, WWP2, WWTR1, XAB2, XBP1,
XDH, XIAP, XIAPP1, XIRP2, XK, XKR6, XKR8, XKR9, XNDC1N, XPA, XPC, XPNPEP1, XPNPEP3, XPO1, XPO4, XPO5, XPO6, XPOT, XPOTP1, XPR1, XRCC2, XRCC4, XRCC6, XRN1, XRN2,
XRRA1, XTBD1, XXYLT1, XYLB, XYLT1, XYLT2, YAE1, YAE1-DT, YAF2, YAP1, YAP1-DT, YAP1P3, YARS1, YARS2, YBEY, YBX1, YBX3, YDJC, YEATS4, YIF1A, YIF1B, YIPF3, YIPF4, YIPF5, YJEFN3,
YJU2, YJU2B, YKT6, YLPM1, YME1L1, YOD1, YPEL1, YPEL2, YPEL5, YPEL5P2, YTHDC1, YTHDC2, YTHDF1, YTHDF2, YTHDF3, YWHAB, YWHAE, YWHAG, YWHAH, YWHAQ, YWHAZ, YY1, Y_RNA, Z69733.1, Z82244.2,
Z93930.2, Z94721.1, Z95114.4, Z98752.4, Z99572.1, Z99774.1, ZACN, ZBBX, ZBED11, ZBED3, ZBED3-AS1, ZBED4, ZBED5, ZBED5-AS1, ZBED6, ZBED8, ZBED8L, ZBP1, ZBTB1, ZBTB10, ZBTB11, ZBTB12, ZBTB16, ZBTB17, ZBTB18,
ZBTB20, ZBTB20-AS4, ZBTB20-AS5, ZBTB22, ZBTB25, ZBTB26, ZBTB3, ZBTB35, ZBTB38, ZBTB4, ZBTB40, ZBTB41, ZBTB42, ZBTB44, ZBTB44-DT, ZBTB45, ZBTB48, ZBTB5, ZBTB6, ZBTB7B, ZBTB7C, ZBTB8B, ZBTB9, ZC2HC1A, ZC2HC1C,
ZC3H10, ZC3H11A, ZC3H12A, ZC3H12C, ZC3H12D, ZC3H13, ZC3H14, ZC3H15, ZC3H18, ZC3H3, ZC3H4, ZC3H6, ZC3H7A, ZC3HAV1, ZC3HAV1L, ZC3HC1, ZC4H2, ZCCHC10, ZCCHC14, ZCCHC17, ZCCHC2, ZCCHC4, ZCCHC7, ZCCHC8, ZCCHC9,
ZCRB1, ZCWPW1, ZCWPW2, ZDHHC1, ZDHHC11, ZDHHC13, ZDHHC14, ZDHHC17, ZDHHC18, ZDHHC2, ZDHHC20, ZDHHC23, ZDHHC24, ZDHHC4, ZDHHC5, ZDHHC6, ZDHHC7, ZDHHC9, ZEB1, ZEB1-AS1, ZEB2, ZER1, ZFAND1, ZFAND2A, ZFAND2B,
ZFAND3, ZFAND3-DT, ZFAND4, ZFAND5, ZFAND6, ZFAS1, ZFAT, ZFC3H1, ZFHX2, ZFHX3, ZFHX3-AS1, ZFHX4, ZFP1, ZFP14, ZFP2, ZFP3, ZFP3-DT, ZFP30, ZFP36L1, ZFP36L2, ZFP42, ZFP62, ZFP64, ZFP82, ZFP90,
ZFP91, ZFPL1, ZFPM2, ZFR, ZFR2, ZFTA, ZFYVE1, ZFYVE16, ZFYVE26, ZFYVE28, ZFYVE9, ZG16B, ZGPAT, ZGRF1, ZHX1, ZHX1-C8orf76, ZHX2, ZHX3, ZKSCAN1, ZKSCAN2, ZKSCAN2-DT, ZKSCAN4, ZKSCAN5, ZKSCAN7, ZMAT1,
ZMAT2, ZMAT3, ZMAT5, ZMIZ1, ZMIZ1-AS1, ZMPSTE24, ZMYM1, ZMYM3, ZMYM4, ZMYM5, ZMYM6, ZMYND10, ZMYND11, ZMYND12, ZMYND15, ZMYND19, ZMYND8, ZNF10, ZNF100, ZNF101, ZNF106, ZNF107, ZNF112, ZNF12, ZNF132,
ZNF133, ZNF138, ZNF14, ZNF140, ZNF141, ZNF142, ZNF143, ZNF143-AS1, ZNF146, ZNF148, ZNF155, ZNF160, ZNF165, ZNF169, ZNF17, ZNF174, ZNF175, ZNF18, ZNF180, ZNF181, ZNF184, ZNF185, ZNF189, ZNF19, ZNF195,
ZNF2, ZNF200, ZNF202, ZNF205, ZNF207, ZNF211, ZNF212, ZNF213, ZNF213-AS1, ZNF214, ZNF215, ZNF217, ZNF219, ZNF22, ZNF22-AS1, ZNF221, ZNF223, ZNF224, ZNF225, ZNF225-AS1, ZNF226, ZNF227, ZNF229, ZNF23, ZNF230,
ZNF230-DT, ZNF232, ZNF232-AS1, ZNF233, ZNF234, ZNF235, ZNF236-DT, ZNF239, ZNF24, ZNF248, ZNF25, ZNF25-DT, ZNF250, ZNF252P, ZNF252P-AS1, ZNF254, ZNF26, ZNF263, ZNF266, ZNF271P, ZNF273, ZNF274, ZNF276, ZNF276-AS1, ZNF277,
ZNF280B, ZNF280C, ZNF280D, ZNF281, ZNF282, ZNF283, ZNF284, ZNF286A, ZNF292, ZNF296, ZNF3, ZNF30, ZNF302, ZNF317, ZNF318, ZNF320, ZNF324, ZNF324B, ZNF326, ZNF329, ZNF331, ZNF333, ZNF335, ZNF337, ZNF337-AS1,
ZNF33A, ZNF34, ZNF341, ZNF341-AS1, ZNF343, ZNF345, ZNF346, ZNF35, ZNF350, ZNF354A, ZNF354B, ZNF354C, ZNF367, ZNF37A, ZNF37BP, ZNF383, ZNF384, ZNF385D, ZNF385D-AS2, ZNF394, ZNF395, ZNF397, ZNF398, ZNF407, ZNF407-AS1,
ZNF408, ZNF41, ZNF410, ZNF414, ZNF415, ZNF417, ZNF420, ZNF425, ZNF426, ZNF426-DT, ZNF428, ZNF429, ZNF43, ZNF431, ZNF432, ZNF433-AS1, ZNF438, ZNF439, ZNF44, ZNF440, ZNF442, ZNF443, ZNF444, ZNF446, ZNF45,
ZNF451, ZNF460, ZNF460-AS1, ZNF461, ZNF469, ZNF470, ZNF470-DT, ZNF473, ZNF48, ZNF484, ZNF485, ZNF488, ZNF490, ZNF493, ZNF496, ZNF497, ZNF500, ZNF501, ZNF503, ZNF503-AS1, ZNF503-AS2, ZNF506, ZNF507, ZNF510, ZNF511,
ZNF512B, ZNF514, ZNF516, ZNF516-AS1, ZNF516-DT, ZNF517, ZNF518A, ZNF519, ZNF524, ZNF526, ZNF527, ZNF529, ZNF529-AS1, ZNF530, ZNF540, ZNF543, ZNF544, ZNF546, ZNF547, ZNF548, ZNF549, ZNF550, ZNF551, ZNF552, ZNF555,
ZNF557, ZNF558, ZNF561, ZNF561-AS1, ZNF562, ZNF563, ZNF564, ZNF565, ZNF566, ZNF566-AS1, ZNF567, ZNF569, ZNF56P, ZNF57, ZNF570, ZNF571, ZNF572, ZNF573, ZNF574, ZNF575, ZNF576, ZNF577, ZNF579, ZNF580, ZNF581,
ZNF583, ZNF584, ZNF585A, ZNF585B, ZNF586, ZNF587, ZNF587B, ZNF594, ZNF594-DT, ZNF596, ZNF597, ZNF599, ZNF605, ZNF606, ZNF606-AS1, ZNF607, ZNF608, ZNF609, ZNF611, ZNF613, ZNF614, ZNF616, ZNF621, ZNF622, ZNF623,
ZNF624, ZNF627, ZNF628, ZNF630, ZNF638, ZNF639, ZNF641, ZNF644, ZNF649, ZNF649-AS1, ZNF653, ZNF654, ZNF655, ZNF66, ZNF662, ZNF668, ZNF669, ZNF670, ZNF670-ZNF695, ZNF672, ZNF674, ZNF674-AS1, ZNF675, ZNF684, ZNF687,
ZNF687-AS1, ZNF688, ZNF689, ZNF692, ZNF692-DT, ZNF697, ZNF700, ZNF701, ZNF703, ZNF704, ZNF706, ZNF708, ZNF709, ZNF714, ZNF718, ZNF721, ZNF729, ZNF736, ZNF737, ZNF738, ZNF740, ZNF746, ZNF747-DT, ZNF749, ZNF75A,
ZNF76, ZNF761, ZNF763, ZNF764, ZNF766, ZNF767P, ZNF768, ZNF77, ZNF770, ZNF773, ZNF775, ZNF776, ZNF778, ZNF780A, ZNF780B, ZNF781, ZNF782, ZNF783, ZNF784, ZNF785, ZNF786, ZNF789, ZNF79, ZNF790, ZNF791,
ZNF792, ZNF793, ZNF799, ZNF8, ZNF8-DT, ZNF8-ERVK3-1, ZNF800, ZNF805, ZNF814, ZNF821, ZNF823, ZNF827, ZNF830, ZNF837, ZNF84, ZNF84-DT, ZNF843, ZNF85, ZNF850, ZNF850-DT, ZNF852, ZNF860, ZNF865, ZNF875, ZNF880,
ZNF891, ZNF892, ZNF91, ZNF92, ZNFX1, ZNG1A, ZNHIT1, ZNHIT2, ZNHIT3, ZNHIT6, ZNRD2, ZNRF1, ZNRF2, ZNRF3, ZP3, ZP3P1, ZPLD1, ZPR1, ZRANB2, ZRANB2-DT, ZRANB3, ZRSR2, ZSCAN16, ZSCAN16-AS1, ZSCAN2,
ZSCAN20, ZSCAN21, ZSCAN22, ZSCAN25, ZSCAN29, ZSCAN30, ZSCAN31, ZSCAN32, ZSCAN5A, ZSCAN5A-AS1, ZSCAN9, ZSWIM3, ZSWIM4, ZSWIM6, ZSWIM7, ZSWIM8, ZSWIM9, ZW10, ZWILCH, ZWINT, ZXDC, ZYG11A, ZYX, ZZEF1, ZZZ3
